Organism: Homo sapiens
Source: Harmonizome dataset GO Biological Process Annotations 2025
Set type: biological process
Association: gene-biological process associations from curated gene annotations
Measurement: association by literature curation

Genes (203):
ABCA1, ADCY1, ADCY10, ADCY2, ADCY4, ADCY5, ADCY6, ADCY7, ADCY8, ADCY9, ADCYAP1, ADCYAP1R1, ADGRB1, ADGRB2, ADGRB3, ADGRD1, ADGRD2, ADGRE1, ADGRE2, ADGRE3, ADGRE5, ADGRF1, ADGRF3, ADGRF4, ADGRF5,
ADGRG1, ADGRG2, ADGRG3, ADGRG4, ADGRG5, ADGRG6, ADGRG7, ADGRL1, ADGRL2, ADGRL3, ADGRL4, ADM, ADM2, ADM5, ADORA2A, ADORA2B, ADRA1B, ADRA1D, ADRA2A, ADRB2, ADRB3, AKAP12, AKAP5, AKAP6, APP,
AVPR2, C1QTNF1, CACNA1D, CALCA, CALCB, CALCR, CALCRL, CCR3, CHRM2, CORT, CPAMD8, CRHR1, CRHR2, CXCL10, CXCL11, CXCL9, CXCR3, DGKQ, DRD1, DRD4, DRD5, FFAR3, FFAR4, FPR1, FPR2,
FSHR, GABBR1, GABBR2, GALR2, GALR3, GCG, GCGR, GHRH, GHRHR, GIPR, GLP1R, GLP2R, GNA11, GNA12, GNA13, GNA14, GNAI1, GNAI2, GNAI3, GNAL, GNAO1, GNAQ, GNAS, GNAT1, GNAT2,
GNAT3, GNAZ, GPER1, GPHA2, GPHB5, GPR119, GPR12, GPR146, GPR157, GPR161, GPR171, GPR26, GPR3, GPR37, GPR37L1, GPR4, GPR6, GPR65, GPR78, GPR88, GRK5, GRM7, GRM8, HTR1B, HTR1D,
HTR1E, HTR1F, HTR4, HTR6, IAPP, INSL3, LHCGR, LPAR1, LPAR2, LPAR3, MAPK7, MARCO, MC1R, MC2R, MC3R, MC4R, MC5R, MCHR1, MTNR1A, NPY1R, OPRK1, OPRL1, OR1G1, OR51E2, OR5AN1,
OXER1, P2RY12, PALM, PCDHA4, PCDHA6, PDE2A, PF4, PRKACB, PRKAR1A, PRKAR1B, PRKAR2A, PRKAR2B, PRKCA, PSAPL1, PTGER1, PTGER2, PTGER3, PTGER4, PTGFR, PTGIR, PTH1R, PTH2R, PTHLH, PTRH2, RAMP1,
RAMP2, RAMP3, RAPGEF2, RAPGEF3, RGS1, RIMS2, RXFP1, RXFP2, S1PR1, S1PR2, S1PR3, S1PR4, S1PR5, SCT, SCTR, SFTPA2, TAAR1, TAAR5, TAAR6, TAAR9, TBXA2R, TCP11, TSHR, UCN2, UCN3,
VIPR1, VIPR2, WASF2

Set: adenylate cyclase-modulating G protein-coupled receptor signaling pathway
Link: http://amigo.geneontology.org/amigo/term/GO:0007188
